microRNA set: regulation of mitotic spindle organization (GO:0060236)
Species: Homo sapiens
Database: miEAA, GO Annotations indirect mature

microRNAs (230):
hsa-let-7b-5p, hsa-let-7e-5p, hsa-miR-1-3p, hsa-miR-103b, hsa-miR-106b-5p, hsa-miR-1199-5p, hsa-miR-1203, hsa-miR-1208, hsa-miR-122-5p, hsa-miR-1224-5p, hsa-miR-1236-3p, hsa-miR-1237-5p, hsa-miR-1252-5p, hsa-miR-1255a, hsa-miR-1255b-5p, hsa-miR-125a-3p, hsa-miR-1267, hsa-miR-129-5p, hsa-miR-1293, hsa-miR-1296-5p, hsa-miR-143-5p, hsa-miR-149-5p, hsa-miR-152-3p, hsa-miR-155-5p, hsa-miR-15a-5p,
hsa-miR-15b-5p, hsa-miR-16-5p, hsa-miR-17-3p, hsa-miR-17-5p, hsa-miR-181d-5p, hsa-miR-185-5p, hsa-miR-186-5p, hsa-miR-18a-3p, hsa-miR-18a-5p, hsa-miR-1908-5p, hsa-miR-1911-3p, hsa-miR-1913, hsa-miR-1914-5p, hsa-miR-192-5p, hsa-miR-193b-3p, hsa-miR-195-3p, hsa-miR-197-3p, hsa-miR-1972, hsa-miR-199a-5p, hsa-miR-20a-5p, hsa-miR-211-3p, hsa-miR-215-3p, hsa-miR-215-5p, hsa-miR-221-3p, hsa-miR-24-3p,
hsa-miR-25-3p, hsa-miR-26a-5p, hsa-miR-26b-5p, hsa-miR-3065-3p, hsa-miR-3135b, hsa-miR-3160-5p, hsa-miR-3178, hsa-miR-3180, hsa-miR-3180-3p, hsa-miR-3187-3p, hsa-miR-3196, hsa-miR-32-3p, hsa-miR-320a-3p, hsa-miR-320c, hsa-miR-320d, hsa-miR-323a-3p, hsa-miR-323a-5p, hsa-miR-324-3p, hsa-miR-324-5p, hsa-miR-328-5p, hsa-miR-329-3p, hsa-miR-335-5p, hsa-miR-34a-5p, hsa-miR-361-5p, hsa-miR-362-3p,
hsa-miR-363-5p, hsa-miR-3648, hsa-miR-3652, hsa-miR-3660, hsa-miR-3663-5p, hsa-miR-367-5p, hsa-miR-3672, hsa-miR-3714, hsa-miR-373-3p, hsa-miR-376a-5p, hsa-miR-377-3p, hsa-miR-378a-5p, hsa-miR-381-3p, hsa-miR-382-5p, hsa-miR-383-3p, hsa-miR-3926, hsa-miR-3941, hsa-miR-409-5p, hsa-miR-412-3p, hsa-miR-425-5p, hsa-miR-4266, hsa-miR-4284, hsa-miR-4326, hsa-miR-4423-5p, hsa-miR-4430,
hsa-miR-4435, hsa-miR-4436b-3p, hsa-miR-4466, hsa-miR-4474-5p, hsa-miR-4483, hsa-miR-4486, hsa-miR-4488, hsa-miR-452-3p, hsa-miR-4524a-3p, hsa-miR-4526, hsa-miR-455-3p, hsa-miR-4632-5p, hsa-miR-4635, hsa-miR-466, hsa-miR-4672, hsa-miR-4695-5p, hsa-miR-4697-5p, hsa-miR-4701-5p, hsa-miR-4704-3p, hsa-miR-4706, hsa-miR-4707-3p, hsa-miR-4712-5p, hsa-miR-4719, hsa-miR-4749-5p, hsa-miR-4753-3p,
hsa-miR-4755-3p, hsa-miR-4767, hsa-miR-4768-5p, hsa-miR-4779, hsa-miR-4797-5p, hsa-miR-484, hsa-miR-485-3p, hsa-miR-485-5p, hsa-miR-487a-3p, hsa-miR-495-3p, hsa-miR-5007-5p, hsa-miR-500b-3p, hsa-miR-503-5p, hsa-miR-504-3p, hsa-miR-526b-5p, hsa-miR-539-3p, hsa-miR-543, hsa-miR-544a, hsa-miR-548an, hsa-miR-548m, hsa-miR-548s, hsa-miR-564, hsa-miR-5687, hsa-miR-5688, hsa-miR-569,
hsa-miR-5693, hsa-miR-5698, hsa-miR-574-3p, hsa-miR-588, hsa-miR-593-3p, hsa-miR-603, hsa-miR-6072, hsa-miR-6131, hsa-miR-6134, hsa-miR-615-3p, hsa-miR-630, hsa-miR-6499-3p, hsa-miR-6499-5p, hsa-miR-6501-5p, hsa-miR-651-5p, hsa-miR-6515-3p, hsa-miR-663a, hsa-miR-6721-5p, hsa-miR-6735-5p, hsa-miR-6745, hsa-miR-6748-5p, hsa-miR-675-5p, hsa-miR-6751-3p, hsa-miR-6753-5p, hsa-miR-6754-3p,
hsa-miR-6756-5p, hsa-miR-6758-3p, hsa-miR-676-5p, hsa-miR-6760-3p, hsa-miR-6762-5p, hsa-miR-6766-5p, hsa-miR-6769a-5p, hsa-miR-6769b-5p, hsa-miR-6773-3p, hsa-miR-6780a-3p, hsa-miR-6787-5p, hsa-miR-6790-3p, hsa-miR-6798-5p, hsa-miR-6800-5p, hsa-miR-6807-5p, hsa-miR-6809-3p, hsa-miR-6816-3p, hsa-miR-6816-5p, hsa-miR-6821-3p, hsa-miR-6832-5p, hsa-miR-6833-3p, hsa-miR-6837-3p, hsa-miR-6843-3p, hsa-miR-6845-5p, hsa-miR-6848-3p,
hsa-miR-6854-5p, hsa-miR-6864-3p, hsa-miR-6879-3p, hsa-miR-6879-5p, hsa-miR-6881-3p, hsa-miR-6885-5p, hsa-miR-6891-3p, hsa-miR-7111-3p, hsa-miR-7112-3p, hsa-miR-7112-5p, hsa-miR-7113-5p, hsa-miR-744-3p, hsa-miR-744-5p, hsa-miR-769-3p, hsa-miR-770-5p, hsa-miR-7705, hsa-miR-7843-5p, hsa-miR-7854-3p, hsa-miR-7977, hsa-miR-8055, hsa-miR-8485, hsa-miR-877-3p, hsa-miR-891a-3p, hsa-miR-9-3p, hsa-miR-92a-3p,
hsa-miR-93-3p, hsa-miR-93-5p, hsa-miR-936, hsa-miR-96-5p, hsa-miR-99a-3p
